GO term: cAMP-dependent protein kinase activity
Species: Rattus norvegicus
Database: Gene Ontology annotations
Description: cAMP-dependent catalysis of the reaction: ATP + a protein = ADP + a phosphoprotein.
Identifier: GO:0004691
Synonyms: 3',5' cAMP-dependent protein kinase activity; 3',5'-cAMP-dependent protein kinase activity; adenosine 3',5'-cyclophosphate-dependent protein kinase activity; cAMP-dependent protein kinase, intrinsic catalyst activity; cyclic AMP-dependent protein kinase activity
Parent terms: is a cyclic nucleotide-dependent protein kinase activity
Aspect: molecular function
Evidence codes: IBA biological aspect of ancestor; IDA direct assay; IEA electronic annotation; IMP mutant phenotype; ISO sequence orthology; ISS sequence or structural similarity; TAS traceable author statement

Genes annotated directly (3):
- Prkaca (protein kinase cAMP-activated catalytic subunit alpha): enables, IDA PMID:11907174; IDA PMID:15546918; IDA PMID:16816331; IMP PMID:17190793; 4 more
- Prkacb (protein kinase cAMP-activated catalytic subunit beta): enables, IDA PMID:11907174; IDA PMID:16816331; IEA; ISS; 2 more
- Prkx (protein kinase cAMP-dependent X-linked catalytic subunit): enables, ISO
